cutis laxa
Homo sapiens, Harmonizome dataset DISEASES Text-mining Gene-Disease Association Evidence Scores

A skin disease characterized by skin that is loose, hanging, wrinkled and lacking in elasticity; it can also affect connective tissue in other parts of the body, including the heart, blood vessels, joints, intestines and lungs. (Human Disease Ontology, DOID_3144)

Set type: disease
Association: gene-disease associations from automated text-mining of biomedical literature
Measurement: association by text-mining

Genes (57):
- FBLN5 (fibulin 5)
- EFEMP2 (EGF-like fibulin extracellular matrix protein 2)
- ATP6V0A2 (ATPase H+ transporting V0 subunit a2)
- LAX1 (lymphocyte transmembrane adaptor 1)
- PYCR1 (pyrroline-5-carboxylate reductase 1)
- ELN (elastin)
- GORAB (golgin, RAB6 interacting)
- ALDH18A1 (aldehyde dehydrogenase 18 family member A1)
- RIN2 (Ras and Rab interactor 2)
- GSN (gelsolin)
- COG7 (component of oligomeric golgi complex 7)
- PYCR3 (pyrroline-5-carboxylate reductase 3)
- PYCR2 (pyrroline-5-carboxylate reductase 2)
- FBN1 (fibrillin 1)
- GGCX (gamma-glutamyl carboxylase)
- LOX (lysyl oxidase)
- LTBP4 (latent transforming growth factor beta binding protein 4)
- APOC3 (apolipoprotein C3)
- TALDO1 (transaldolase 1)
- ABCC6 (ATP binding cassette subfamily C member 6)
- ALG8 (ALG8 alpha-1,3-glucosyltransferase)
- B4GALT7 (beta-1,4-galactosyltransferase 7)
- KCNB1 (potassium voltage-gated channel subfamily B member 1)
- PMM2 (phosphomannomutase 2)
- SLC3A2 (solute carrier family 3 member 2)
- ATP7A (ATPase copper transporting alpha)
- SLC2A10 (solute carrier family 2 member 10)
- PSMB8 (proteasome 20S subunit beta 8)
- LOXL1 (lysyl oxidase like 1)
- FBN2 (fibrillin 2)
- DNAH8 (dynein axonemal heavy chain 8)
- SPTBN1 (spectrin beta, non-erythrocytic 1)
- TF (transferrin)
- CP (ceruloplasmin)
- ELF3 (E74 like ETS transcription factor 3)
- VKORC1 (vitamin K epoxide reductase complex subunit 1)
- EFEMP1 (EGF-like fibulin extracellular matrix protein 1)
- RPIA (ribose 5-phosphate isomerase A)
- SERPINA1 (serpin family A member 1)
- MGAT4C (MGAT4 family member C)
- FN1 (fibronectin 1)
- IFT122 (intraflagellar transport 122)
- PTGIS (prostaglandin I2 synthase)
- CLEC2A (C-type lectin domain family 2 member A)
- HRAS (HRas proto-oncogene, GTPase)
- B4GALT5 (beta-1,4-galactosyltransferase 5)
- LAMB2 (laminin subunit beta 2)
- ARHGEF1 (Rho guanine nucleotide exchange factor 1)
- ATP12A (ATPase H+/K+ transporting non-gastric alpha2 subunit)
- ATP4A (ATPase H+/K+ transporting subunit alpha)
- MMP3 (matrix metallopeptidase 3)
- ATF4 (activating transcription factor 4)
- TGFB1 (transforming growth factor beta 1)
- CD79A (CD79a molecule)
- BGN (biglycan)
- CTSG (cathepsin G)
- MMP1 (matrix metallopeptidase 1)
